# GPCR, family 3, conserved site

Organism: Homo sapiens
Source: Harmonizome dataset InterPro Predicted Protein Domain Annotations
Set type: protein domain
Association: protein-protein domain associations by sequence similarity to domain signatures
Measurement: association by computational motif search

Genes (14):
- TAS1R1 (taste 1 receptor member 1)
- GRM4 (glutamate metabotropic receptor 4)
- GRM5 (glutamate metabotropic receptor 5)
- GRM2 (glutamate metabotropic receptor 2)
- GABBR2 (gamma-aminobutyric acid type B receptor subunit 2)
- TAS1R3 (taste 1 receptor member 3)
- GPRC6A (G protein-coupled receptor class C group 6 member A)
- GRM8 (glutamate metabotropic receptor 8)
- GRM3 (glutamate metabotropic receptor 3)
- GRM1 (glutamate metabotropic receptor 1)
- CASR (calcium sensing receptor)
- GRM7 (glutamate metabotropic receptor 7)
- TAS1R2 (taste 1 receptor member 2)
- GRM6 (glutamate metabotropic receptor 6)

Link: https://www.ebi.ac.uk/interpro/entry/IPR017979
